# NCI-H2009

Organism: Homo sapiens
Source: Harmonizome dataset GDSC Cell Line Gene Expression Profiles
Set type: cell line
Association: gene-cell line associations by differential expression of gene across cell lines
Measurement: gene expression by microarray

High expression (195):
PIGA, SIPA1, CPD, IBTK, GOLPH3, VNN3P, TMEM33, SRPX2, YIPF4, P2RX4, ZNF432, SERTAD2, HS3ST1, FAM3C, MB, AQR, ZNF208, MXD1, PTAFR, GJA8, FTCD, FUT8, ACP6, ULBP2, ERO1A,
TREM1, PLAT, BACH1, ZNF117, RPS6KA3, DUSP5, H2BC21, CFB, UGGT2, TNIP3, ZNF83, LPIN2, YOD1, KCNK13, GFPT1, PPP1CB, ING1, ZCCHC4, PELI1, MBNL2, ANGPTL3, CIB1, PTH2R, SAT1, STAM2,
KLRF1, TMPRSS11D, CAB39, CHMP1B, GK, CSTB, TGDS, GK3, COQ10B, XDH, ZBTB43, STS, CLDND1, SLC11A2, S100A9, S100A12, ATG16L1, CEP85, RND1, HOXD1, PCDHB6, LYN, RHOT1, ARMCX3, SEMA3B,
ZNF200, SLC26A4, GOLT1B, GALNT3, TUT7, GOLM1, UBA6, SLC6A14, BPGM, RNF103, N4BP2L2-IT2, BMP3, DNAJC10, WFDC2, ARFIP1, TAF12, SOCS3, LIFR, RIT1, CCNL1, HLA-G, CMPK1, TOM1L2, ENDOD1, OSMR,
ITCH, HNRNPH2, SLC5A1, DHRS9, CFLAR, PGGHG, EDIL3, KCNK7, CDC50A, THBD, TVP23B, QSOX1, SLC50A1, PDZK1IP1, SOAT1, MUC16, TPCN1, EXOC4, RIPK2, PRSS8, PRKAA1, GCA, SLC16A7, F3, PSMD10,
GCKR, KRT84, TMPRSS2, LIG4, ZNF143, CFAP44, GBP2, SLCO4A1, GMCL1, KCTD5, GPR107, UBE2W, FUCA1, MRPS30, RAP2C, EXOC1, SERPINB4, PLSCR2, TXNIP, BHLHE40, ZFP37, SNRPN, ZC3H12A, ARMCX5, SEC24D,
ITGB6, MTMR12, PCDHB11, GALK2, INPP5F, CTSL, IL23A, SLC28A3, ZNF230, SDK1, MED14, ZFR2, AMPD3, ASPH, PGM5, BMAL2, ZNF665, AZGP1, LCN2, AP1G1, ITIH1, STAT4, TNFAIP2, FUT3, TMPRSS4,
TSPAN6, NRBF2, NSUN7, B3GNT2, AKR1D1, MAN1A2, SBNO2, ANKRD10, GOLGA2, PDIA4, SLC44A4, DROSHA, SLC9D1, FUT2, FCGR2A, ADAM28, MBTPS1, TRIP10, MUC4, F11R

Low expression (228):
PKMYT1, ATP5F1A, INTS9, ZBTB17, DMAC2L, EIF2B5, UBE3A, GMNN, WWOX, CDC25A, CCDC86, NPDC1, HSD17B10, USP13, ANAPC13, NLE1, RPS6KA4, INTS1, CMTR1, PARL, PKD2, CROCC, MYO19, ZKSCAN3, NHLRC2,
DPP3, APEX1, MRPS11, MMACHC, SUV39H1, FOXM1, PHB2, LANCL2, ADRA1D, SLC25A3, METTL17, HRAS, DET1, DYNLL1, NDUFB7, METTL8, NOS1, DCTPP1, PBLD, RRP1, ITPK1, MRPS18B, UMPS, PCNT, BTBD2,
HEATR1, TIMM10, TOE1, ARHGEF10, POU3F1, CHIC2, GINS1, CSTF1, NDUFV1, LSM5, NONO, GRWD1, CDK4, GSPT1, PTMS, MTCH2, RB1, CLN8, TUFM, FCER1A, HR, CSE1L, NTAN1, NIT2, OTUB1,
MCM7, STARD7, USP16, STMN1, NDUFA6, SNX5, CHMP6, SRA1, SMAD2, RAD54L, SLAMF8, PRIM2, PARP1, PSMA7, GSTZ1, PCM1, PCK1, DDX6, EBNA1BP2, FECH, EDAR, PAXIP1, MTRF1L, CD2BP2, COX5A,
ASH2L, SLC36A1, DTL, BCL7A, CHD1L, SENP6, AREG, GTF2H1, PDE7B, YWHAQ, TXNL4A, ATP5F1B, HPS6, VWA1, PES1, NRN1, PPP1R14B, NDUFS3, BAZ1B, POLE, CIAPIN1, ELK1, FARS2, CRNKL1, NDUFB8,
MAK16, FEN1, AASDHPPT, ZNF423, CIRBP, COL11A2, SNRPB2, DLL3, RUVBL1, TUBB, VEGFB, ZNF35, TIPIN, RDH14, PTBP1, BRF1, FETUB, CLSPN, AVEN, EML3, HGF, HHAT, MCC, MAPRE1, HMBS,
REEP1, CCR7, DNAI2, SLC29A1, SNRPE, DHRS4, PLCG1, SLC19A1, HIRIP3, CDH11, UCKL1, USP7, ADARB1, ATP13A1, MATR3, TRIAP1, POLR1C, RASSF2, MBOAT7, TXNL1, HUS1, SAMM50, TIMM8B, NOP56, GTF2H4,
OGG1, WDR4, TAT, RBBP5, NAPA, RAE1, LYRM4, UTP14A, SLC66A2, POLR3B, CLPP, CCT2, SEZ6L, ZNF580, ITPA, IMPDH1, BMI1, ASCC1, MGAT4C, RAB15, AP4S1, HMGN2, CDK2AP1, MRPS34, CRYZ,
TUBB2B, HSP90AA1, GLRX5, ARFRP1, ANAPC5, BLOC1S1, DPYSL2, WDR7, RAB35, SRM, TARBP2, SNX17, ZNF428, RGS19, LSM4, DACH1, MRAS, HNRNPU, MSRA, MTA1, UBP1, KIDINS220, ARL2, RAD51, EIF3B,
MRM2, PEBP1, TOMM34
